# Activation of C3 and C5

Organism: Homo sapiens
Source: Harmonizome dataset Reactome Pathways 2024
Set type: pathway
Association: protein-pathway associations from curated pathways
Measurement: association by literature curation

Genes (7):
C2, C3, C4A, C4B, C5, CFB, CFP

Link: https://reactome.org/PathwayBrowser/#/R-HSA-174577
